Gene set: differentail expression genes in cancer samples
Species: Homo sapiens
Database: Enrichr library Enrichr Users Contributed Lists 2020
Set type: gene lists contributed by users
Resource: https://maayanlab.cloud/Enrichr

Genes (368):
ZFAS1, GTF2H2C_2, AKR1C1, PIK3C2A, ACTB, CCNB1IP1, HNRNPCL1, SRP9, SMARCA5, RPS8, MACF1, CANX, SSR2, OCIAD1, KRT5, CCM2, ANKHD1, RPL13A, MFAP4, TPRKB, CSNK1A1, PRB2, CDC42SE1, TEP1, RPS12,
BBS2, TMEM141, SP100, ACTN4, RPS2, DDR1, GAPDH, TIMM23, GMPR2, TAP1, MBNL1, RPL10A, SOS2, RPN2, FXR1, IVNS1ABP, PPHLN1, SNHG6, SETSIP, GSTA2, SPSB3, PPIA, MAT2A, DDX5, HNRNPK,
FRMD8, TC2N, ZNF562, DPF2, EIF2AK3, VPS51, EIF4G2, DDX39B, RPL37A, RABGGTA, EIF2B5, LTB, RPL37AP8, CD3D, VMP1, RNF181, HSD17B4, SET, SOD2, SCYL1, MTA2, RBM4, RPS6KB2, RPL7A, ZC3H13,
SYTL2, PRH1, ZDHHC20, CD46, GTF2H2C, CD96, KLRK1, SENP7, STAT2, RICTOR, UGP2, L2HGDH, RPLP0, OS9, SAT1, SLCO1A2, PRB1, GSTA1, SMN2, DHX9, SSR4, NACA, PHIP, DNAAF2, TMPRSS4,
CTNNA1, MSMB, ARFGEF1, JTB, ACIN1, DMXL1, CD48, GBP1, LRCH4, LGALS9B, AKTIP, BTD, PAM, SCPEP1, CHD3, CD74, NOP2, ZNF266, RPS25, RPL27, COX7A2P2, ANKHD1-EIF4EBP3, SRSF7, COPZ1, SUN1,
GPSM2, B2M, OSBPL8, CELF2, PRH2, CSDE1, EIF4H, RPS3, BACE2, NIT2, S100A2, CASP8, RAP1BL, USP15, DOCK10, NDUFA11, EIF4A2, EED, LST1, RPL17, TIMM23B, AHNAK, PRDX2, ANP32E, PFDN5,
TSGA10, HMGN3, UQCRQ, BRD2, RNASE1, ODF2L, CDKL1, GOLGB1, LRR1, AKAP10, NADK, KRT15, UBXN1, PDGFRB, PRB4, ECSIT, WDR49, RPS24, OGT, PTMA, HLA-DMA, DNAJC10, XPNPEP1, KLHDC2, RPLP0P6,
TSTD1, RPS11, DCAF8, PRB3, ETF1, PABPC1, GAS5, CPNE1, PABPC3, RPS19BP1, SLTM, ERP29, LGALS9, RAP1B, SPTAN1, HLA-DRA, NEK1, EEF1A1P5, MAPKAP1, FUBP1, PTGES3, TPT1P8, NPLOC4, LYZ, TRPM7,
BTF3L4, SETD5, RPS9, RAB6D, PTPRC, SNRNP70, HLA-DMB, VCPKMT, FAS, STAT6, NAB1, RTCA, ACADVL, EEF1D, FBXO9, MS4A1, SPG21, RPS17, CMAHP, AKR1C3, OLA1, MPDU1, CHD4, SMN1, CTSC,
TPT1, HNRNPCL4, RPS19, AKR1C2, GTF2H2, NUCB1, GUK1, SRSF3, IGHG2, PSME2, KLHDC1, PCBP2, HLA-DQA1, COL1A2, APP, BCLAF1, RPS15A, MAPKAPK5, HMGN1, TCEA2, IGHG1, RPS15, EIF6, HNRNPA2B1, GBP3,
RBM39, NUP107, RPS20, CTNND1, UFC1, LDHA, RAB6C, RPL21, CD44, CIITA, ANXA2P2, KANSL2, YWHAE, EEF1A1, MATR3, DEK, TOMM7, SULF1, ACTR3, USP16, RAB6A, RPLP1, HNRNPH1, SRSF5, RPS18,
ANXA2, GANAB, IGHG4, CAPN7, PKM, RPS4X, RPS3A, PSMB8, RPL9, DAP3, RPL12, MYL6, UBXN11, WDR44, KTN1, SPARCL1, NDUFB2, TGFBI, DGKA, MDM2, TFRC, HIF1A, AKR1C4, DTX2, IGHG3,
PSMA4, PLS1, STAP2, PIGR, HPS5, CCNL1, RGS1, ZNF561, STAU2, SCP2, GSTA3, CLASP2, MUS81, CCDC88A, SYNE2, ZZEF1, ESYT1, TM7SF2, RPL30, HNRNPC, GTF2F1, DCN, GBP2, ZNF740, TTC5,
POP5, KLRC4-KLRK1, FRMD8P1, PLS3, SH3YL1, HLA-DQA2, ZFPL1, ACTR1B, DRAP1, SORD, RNF213, CDH1, NUCB2, EIF4A1, COX7A2, RAB5B, CEP170, HNRNPCL2, MORF4L1, NEMF, USP19, POLE2, PPP1R11, MBTD1, SLC25A3,
RAB3IP, CD37, HSPA4, GTF3A, FN1, MTHFD1, SEC31A, DDX17, ATM, LGALS9C, C3, CNBP, KNTC1, ARPC2, YBX3, PHC3, GSTA5, GALM
